# Stat3 (signal transducer and activator of transcription 3) (part 5 of 5)

Organism: Mus musculus
Source: TFLink, small- and large-scale evidence

Targets, continued:
Snapc4, Snapc5, Snapin, Snca, Sncaip, Sncb, Snd1, Sned1, Snf8, Snhg16, Snip1, Snn, Snph, Snrk, Snrnp200, Snrnp25, Snrnp27, Snrnp35, Snrnp40, Snrnp48, Snrnp70, Snrpa, Snrpa1, Snrpb, Snrpb2,
Snrpc, Snrpd1, Snrpd2, Snrpd3, Snrpe, Snrpf, Snrpg, Snrpn, Snta1, Sntb1, Sntb2, Sntg1, Sntg2, Snu13, Snupn, Snurf, Snw1, Snx1, Snx10, Snx11, Snx12, Snx13, Snx14, Snx15, Snx16,
Snx17, Snx18, Snx19, Snx2, Snx20, Snx21, Snx22, Snx24, Snx25, Snx27, Snx29, Snx3, Snx30, Snx31, Snx32, Snx33, Snx4, Snx5, Snx6, Snx7, Snx8, Snx9, Soat1, Soat2, Sobp,
Socs1, Socs2, Socs3, Socs4, Socs5, Socs6, Socs7, Sod1, Sod2, Sohlh2, Son, Sorbs1, Sorbs2, Sorbs3, Sorcs1, Sorcs2, Sord, Sorl1, Sort1, Sos1, Sos2, Sostdc1, Sowaha, Sowahb, Sowahc,
Sox1, Sox10, Sox11, Sox12, Sox13, Sox14, Sox15, Sox17, Sox18, Sox21, Sox4, Sox5, Sox6, Sox7, Sox8, Sox9, Sp1, Sp100, Sp110, Sp140l2, Sp2, Sp3, Sp4, Sp6, Sp7,
Sp8, Sp9, Spa17, Spaar, Spaca4, Spaca6, Spaca7, Spaca7b, Spaca9, Spag1, Spag11, Spag16, Spag4, Spag5, Spag6, Spag7, Spag9, Sparc, Spart, Spast, Spata1, Spata13, Spata17, Spata18, Spata2,
Spata20, Spata21, Spata24, Spata25, Spata2l, Spata3, Spata31d1d, Spata31d1e, Spata31e2, Spata32, Spata33, Spata6, Spata6l, Spata7, Spatc1l, Spats1, Spats2, Spats2l, Spc24, Spc25, Spcs1, Spcs2, Spcs3, Spdef, Spdl1,
Spdya, Spdye4a, Spdye4b, Specc1, Specc1l, Speer1d, Speer1f, Spef1, Spef1l, Spef2, Speg, Spem1, Spem2, Spg11, Spg21, Spg7, Sphk1, Sphk2, Spi1, Spic, Spice1, Spidr, Spin1, Spin2c, Spin4,
Spindoc, Spink1, Spink10, Spink14, Spink2, Spink4, Spink5, Spint1, Spint2, Spint3, Spint4, Spire1, Spire2, Spmap2l, Spmip10, Spmip2, Spmip6, Spmip7, Spmip8, Spn, Spns1, Spns2, Spns3, Spo11, Spock1,
Spock2, Spon2, Spop, Spopl, Spout1, Spp1, Sppl2a, Sppl2b, Sppl2c, Sppl3, Spr, Spred1, Spred2, Spred3, Spring1, Sprn, Sprr1a, Sprr1b, Sprr2e, Sprr2i, Sprtn, Spry1, Spry2, Spry4, Spryd3,
Spryd4, Spryd7, Spsb1, Spsb2, Spsb3, Spsb4, Spta1, Sptan1, Sptb, Sptbn1, Sptbn2, Sptbn4, Sptlc1, Sptlc2, Sptssa, Spty2d1, Spx, Sqle, Sqor, Sqstm1, Sra1, Srbd1, Src, Srcap, Srcin1,
Srd5a1, Srd5a2, Srd5a3, Srebf1, Srebf2, Srek1ip1, Srf, Srfbp1, Srgap1, Srgap2, Srgap3, Srgn, Sri, Srl, Srm, Srms, Srp14, Srp19, Srp68, Srp72, Srp9, Srpk1, Srpk2, Srpk3, Srpra,
Srprb, Srr, Srrd, Srrm1, Srrm2, Srrm3, Srrm4, Srrt, Srsf1, Srsf10, Srsf11, Srsf2, Srsf3, Srsf4, Srsf5, Srsf6, Srsf7, Srsf9, Srxn1, Ss18, Ss18l1, Ss18l2, Ssb, Ssbp1, Ssbp2,
Ssbp3, Ssbp4, Ssc4d, Ssc5d, Ssh1, Ssh2, Ssh3, Ssmem1, Ssna1, Sspn, Sspo, Ssr1, Ssr2, Ssr3, Ssr4, Ssrp1, Sst, Sstr1, Sstr2, Sstr3, Ssu72, Ssx2ip, St13, St14, St18,
St3gal1, St3gal2, St3gal3, St3gal4, St3gal5, St3gal6, St6gal1, St6gal2, St6galnac1, St6galnac2, St6galnac3, St6galnac4, St6galnac6, St7, St7l, St8sia1, St8sia2, St8sia3, St8sia4, St8sia5, St8sia6, Stab1, Stab2, Stac3, Stag1,
Stag2, Stag3, Stam, Stam2, Stambpl1, Stap1, Stap2, Star, Stard10, Stard13, Stard3, Stard3nl, Stard4, Stard5, Stard6, Stard7, Stard8, Stard9, Stat3, Stat5a, Stat5b, Stat6, Stau1, Stau2, Stbd1,
Stc1, Stc2, Steap1, Steap2, Steap3, Steap4, Stfa3, Stil, Stim1, Stim2, Stimate, Sting1, Stip1, Stk10, Stk11, Stk11ip, Stk16, Stk17b, Stk24, Stk25, Stk26, Stk3, Stk32a, Stk32b, Stk32c,
Stk33, Stk35, Stk36, Stk38, Stk38l, Stk39, Stk4, Stk40, Stkld1, Stmn1, Stmn3, Stn1, Stom, Stoml1, Stoml2, Ston1, Ston2, Stox1, Stox2, Stpg1, Stpg2, Stpg3, Stra6, Stra6l, Stra8,
Strada, Stradb, Strap, Strbp, Strc, Strip1, Strip2, Strn, Strn3, Strn4, Stt3a, Stt3b, Stub1, Stum, Stx11, Stx12, Stx16, Stx17, Stx18, Stx19, Stx1a, Stx2, Stx3, Stx4a, Stx5a,
Stx6, Stx7, Stx8, Stxbp1, Stxbp2, Stxbp3, Stxbp4, Stxbp5, Stxbp5l, Stxbp6, Styk1, Styx, Styxl1, Styxl2, Sub1, Sucla2, Suclg1, Suclg2, Sucnr1, Suco, Suds3, Sufu, Sugct, Sugp1, Sugp2,
Sugt1, Sulf1, Sulf2, Sult1a1, Sult1b1, Sult1c2, Sult1d1, Sult2b1, Sult6b1, Sult6b2, Sumf1, Sumf2, Sumo1, Sumo2, Sumo3, Sun1, Sun2, Sun3, Sun5, Suox, Supt16, Supt20, Supt3, Supt4a, Supt5,
Supt6, Supt7l, Supv3l1, Surf1, Surf2, Surf4, Surf6, Susd1, Susd2, Susd3, Susd4, Susd5, Susd6, Suv39h1, Suv39h2, Suz12, Sv2a, Sv2b, Sv2c, Sval1, Sval2, Svbp, Svil, Svip, Svop,
Svopl, Swap70, Swi5, Swsap1, Swt1, Syap1, Sybu, Syce1, Syce1l, Syce2, Syce3, Sycp2, Sycp2l, Sycp3, Syde1, Syde2, Syf2, Syk, Sympk, Syn1, Syn2, Syn3, Syna, Syncrip, Syndig1,
Syne1, Syne2, Syne3, Syne4, Syngap1, Syngr1, Syngr2, Syngr3, Syngr4, Synj1, Synj2, Synj2bp, Synm, Synpo, Synpo2, Synpo2l, Synpr, Synrg, Syp, Sypl1, Sypl2, Sys1, Syt1, Syt10, Syt11,
Syt12, Syt13, Syt14, Syt16, Syt17, Syt2, Syt3, Syt5, Syt6, Syt7, Syt8, Syt9, Sytl1, Sytl3, Sytl4, Syvn1, Szrd1, Szt2, Taar7f, Tab1, Tab2, Tab3, Tac1, Tac4, Tacc1,
Tacc2, Tacc3, Taco1, Tacr1, Tacr3, Tacstd2, Tada1, Tada2a, Tada2b, Tada3, Taf1, Taf10, Taf11, Taf12, Taf13, Taf15, Taf1a, Taf1b, Taf1c, Taf1d, Taf3, Taf4, Taf4b, Taf5, Taf5l,
Taf6, Taf6l, Taf7, Taf8, Taf9, Taf9b, Tafa1, Tafa2, Tafa3, Tagap, Tagln, Tagln2, Tagln3, Tal1, Tal2, Taldo1, Tamalin, Tamm41, Tanc1, Tanc2, Tango2, Tango6, Tank, Taok1, Taok2,
Taok3, Tap1, Tap2, Tapbp, Tapbpl, Tapt1, Tarbp1, Tarbp2, Tardbp, Tarm1, Tars1, Tars2, Tars3, Tas1r1, Tas1r2, Tas1r3, Tas2r102, Tas2r124, Tas2r137, Tas2r138, Tas2r143, Tas2r40, Tasl2, Tasor, Tasor2,
Tasp1, Tat, Tatdn1, Tatdn2, Tatdn3, Tax1bp1, Tax1bp3, Taz, Tbata, Tbc1d1, Tbc1d10a, Tbc1d10b, Tbc1d10c, Tbc1d12, Tbc1d13, Tbc1d14, Tbc1d15, Tbc1d16, Tbc1d17, Tbc1d19, Tbc1d2, Tbc1d20, Tbc1d22a, Tbc1d22b, Tbc1d23,
Tbc1d24, Tbc1d25, Tbc1d2b, Tbc1d30, Tbc1d31, Tbc1d32, Tbc1d4, Tbc1d5, Tbc1d7, Tbc1d8, Tbc1d8b, Tbc1d9, Tbc1d9b, Tbca, Tbcb, Tbcc, Tbccd1, Tbcd, Tbce, Tbcel, Tbck, Tbk1, Tbkbp1, Tbl1x, Tbl1xr1,
Tbl2, Tbl3, Tbp, Tbpl1, Tbr1, Tbrg1, Tbrg4, Tbx1, Tbx10, Tbx18, Tbx19, Tbx2, Tbx21, Tbx3, Tbx4, Tbx5, Tbx6, Tbxa2r, Tbxas1, Tc2n, Tcaf1, Tcaf2, Tcaf3, Tcaim, Tcam1,
Tcap, Tcea1, Tcea2, Tcea3, Tceal1, Tceal3, Tceal8, Tceal9, Tceanc, Tceanc2, Tcerg1, Tcerg1l, Tcf12, Tcf15, Tcf19, Tcf21, Tcf23, Tcf24, Tcf25, Tcf3, Tcf4, Tcf7, Tcf7l2, Tchp, Tcim,
Tcirg1, Tcl1, Tcl1b5, Tcn2, Tcof1, Tcp1, Tcp11, Tcp11l1, Tcp11l2, Tcta, Tcte2, Tctn1, Tctn3, Tdg, Tdh, Tdp1, Tdp2, Tdpoz8, Tdrd3, Tdrd5, Tdrd7, Tdrd9, Tdrkh, Tdrp, Tead2,
Tead3, Tec, Tecpr1, Tecpr2, Tecr, Tectb, Tedc1, Tedc2, Teddm2, Tef, Tefm, Tekt1, Tekt5, Tektl1, Telo2, Ten1, Tenm1, Tenm2, Tenm3, Tenm4, Tent2, Tent4a, Tent4b, Tent5a, Tent5b,
Tent5c, Tent5d, Tep1, Tepsin, Terb1, Terf1, Terf2, Terf2ip, Tert, Tes, Tesc, Tesk1, Tesk2, Tesmin, Tespa1, Tet1, Tet2, Tet3, Tex10, Tex101, Tex11, Tex12, Tex14, Tex15, Tex19.1,
Tex19.2, Tex2, Tex21, Tex22, Tex26, Tex261, Tex264, Tex29, Tex30, Tex36, Tex38, Tex47, Tex48, Tex50, Tex53, Tex54, Tex9, Tfam, Tfap2b, Tfap2c, Tfap4, Tfb1m, Tfb2m, Tfcp2, Tfcp2l1,
Tfdp1, Tfdp2, Tfe3, Tfeb, Tfec, Tff1, Tff2, Tfg, Tfip11, Tfpi, Tfpt, Tfr2, Tfrc, Tg, Tgds, Tgfa, Tgfb1, Tgfb1i1, Tgfb2, Tgfb3, Tgfbi, Tgfbr1, Tgfbr2, Tgfbr3, Tgfbr3l,
Tgfbrap1, Tgif1, Tgif2, Tgm1, Tgm2, Tgm6, Tgm7, Tgoln1, Tgs1, Tgtp1, Tgtp2, Tha1, Thada, Thap1, Thap11, Thap12, Thap2, Thap3, Thap4, Thap7, Thbd, Thbs1, Thbs3, Thbs4, Them4,
Them6, Them7, Themis, Themis2, Thg1l, Thnsl1, Thnsl2, Thoc1, Thoc2, Thoc2l, Thoc3, Thoc6, Thoc7, Thop1, Thpo, Thra, Thrap3, Thrb, Thrsp, Thsd1, Thsd4, Thsd7a, Thtpa, Thumpd1, Thumpd2,
Thumpd3, Thy1, Thyn1, Tia1, Tial1, Tiam1, Tiam2, Ticam1, Ticam2, Ticrr, Tie1, Tifa, Tifab, Tigar, Tigd2, Tigd3, Tigd5, Tigit, Timcc, Timd2, Timeless, Timm10, Timm10b, Timm13, Timm17a,
Timm17b, Timm21, Timm22, Timm23, Timm29, Timm44, Timm50, Timm8a1, Timm8a2, Timm8b, Timm9, Timmdc1, Timp1, Timp2, Timp3, Timp4, Tinag, Tinagl1, Tinf2, Tiparp, Tipin, Tiprl, Tirap, Tjap1, Tjp1,
Tjp2, Tjp3, Tk1, Tk2, Tkfc, Tkt, Tktl1, Tlcd1, Tlcd2, Tlcd3a, Tlcd4, Tlcd5, Tle1, Tle2, Tle3, Tle4, Tle5, Tle6, Tlk1, Tlk2, Tll2, Tln1, Tln2, Tlnrd1, Tlr1,
Tlr11, Tlr12, Tlr13, Tlr2, Tlr3, Tlr4, Tlr5, Tlr6, Tlr7, Tlr8, Tlr9, Tlx2, Tlx3, Tm2d1, Tm2d2, Tm2d3, Tm4sf1, Tm4sf19, Tm4sf4, Tm4sf5, Tm6sf1, Tm6sf2, Tm7sf2, Tm7sf3, Tm9sf1,
Tm9sf2, Tm9sf3, Tm9sf4, Tma16, Tma7, Tmbim1, Tmbim4, Tmbim6, Tmc3, Tmc4, Tmc5, Tmc6, Tmc7, Tmc8, Tmcc1, Tmcc2, Tmcc3, Tmco1, Tmco4, Tmco6, Tmed1, Tmed10, Tmed2, Tmed3, Tmed4,
Tmed5, Tmed6, Tmed7, Tmed8, Tmed9, Tmeff1, Tmeff2, Tmem101, Tmem102, Tmem106a, Tmem106b, Tmem106c, Tmem107, Tmem108, Tmem109, Tmem11, Tmem115, Tmem116, Tmem117, Tmem119, Tmem120a, Tmem120b, Tmem121b, Tmem123, Tmem125,
Tmem126a, Tmem126b, Tmem127, Tmem128, Tmem129, Tmem130, Tmem131, Tmem131l, Tmem132a, Tmem132e, Tmem135, Tmem138, Tmem139, Tmem140, Tmem141, Tmem143, Tmem144, Tmem145, Tmem147, Tmem14a, Tmem14c, Tmem150a, Tmem150b, Tmem150c, Tmem151a,
Tmem151b, Tmem154, Tmem156, Tmem158, Tmem160, Tmem161a, Tmem161b, Tmem163, Tmem164, Tmem165, Tmem167, Tmem167b, Tmem168, Tmem169, Tmem170, Tmem170b, Tmem171, Tmem174, Tmem175, Tmem176a, Tmem176b, Tmem177, Tmem178b, Tmem179, Tmem179b,
Tmem18, Tmem182, Tmem183a, Tmem184a, Tmem184b, Tmem184c, Tmem185a, Tmem185b, Tmem186, Tmem19, Tmem191, Tmem192, Tmem198, Tmem198b, Tmem200a, Tmem200b, Tmem200c, Tmem201, Tmem203, Tmem204, Tmem205, Tmem208, Tmem209, Tmem210, Tmem213,
Tmem214, Tmem215, Tmem216, Tmem217, Tmem218, Tmem219, Tmem220, Tmem221, Tmem222, Tmem223, Tmem225, Tmem229a, Tmem229b, Tmem230, Tmem231, Tmem232, Tmem233, Tmem234, Tmem235, Tmem237, Tmem238, Tmem238l, Tmem240, Tmem242, Tmem243,
Tmem245, Tmem247, Tmem248, Tmem25, Tmem252, Tmem256, Tmem258, Tmem259, Tmem260, Tmem263, Tmem265, Tmem266, Tmem267, Tmem268, Tmem270, Tmem271rt, Tmem273, Tmem275, Tmem278, Tmem33, Tmem35a, Tmem35b, Tmem38a, Tmem38b, Tmem39a,
Tmem39b, Tmem40, Tmem41a, Tmem41b, Tmem42, Tmem43, Tmem44, Tmem45a, Tmem50a, Tmem50b, Tmem51, Tmem52, Tmem53, Tmem54, Tmem59, Tmem59l, Tmem60, Tmem62, Tmem63a, Tmem63b, Tmem63c, Tmem64, Tmem65, Tmem67, Tmem68,
Tmem69, Tmem70, Tmem71, Tmem72, Tmem74b, Tmem79, Tmem80, Tmem81, Tmem82, Tmem86a, Tmem87a, Tmem87b, Tmem88, Tmem89, Tmem8b, Tmem9, Tmem91, Tmem94, Tmem95, Tmem97, Tmem9b, Tmf1, Tmie, Tmigd1, Tmigd3,
Tmod1, Tmod2, Tmod3, Tmod4, Tmpo, Tmppe, Tmprss11b, Tmprss13, Tmprss15, Tmprss2, Tmprss4, Tmprss5, Tmprss6, Tmprss7, Tmprss9, Tmsb10, Tmsb15b1, Tmsb15l, Tmsb4x, Tmt1a, Tmt1b, Tmtc1, Tmtc2, Tmtc3, Tmtc4,
Tmub1, Tmub2, Tmx1, Tmx2, Tmx3, Tmx4, Tnc, Tnf, Tnfaip1, Tnfaip2, Tnfaip3, Tnfaip6, Tnfaip8, Tnfaip8l1, Tnfaip8l2, Tnfrsf10b, Tnfrsf11a, Tnfrsf11b, Tnfrsf12a, Tnfrsf13b, Tnfrsf13c, Tnfrsf14, Tnfrsf18, Tnfrsf1a, Tnfrsf1b,
Tnfrsf21, Tnfrsf22, Tnfrsf23, Tnfrsf25, Tnfrsf26, Tnfrsf4, Tnfrsf8, Tnfrsf9, Tnfsf10, Tnfsf11, Tnfsf12, Tnfsf13, Tnfsf13b, Tnfsf14, Tnfsf18, Tnfsf4, Tnfsf8, Tnfsf9, Tnfsfm13, Tnik, Tnip1, Tnip2, Tnip3, Tnk1, Tnk2,
Tnks, Tnks2, Tnnc1, Tnni1, Tnni2, Tnni3, Tnni3k, Tnnt1, Tnnt2, Tnnt3, Tnp2, Tnpo1, Tnpo2, Tnpo3, Tnr, Tnrc18, Tnrc6a, Tnrc6b, Tnrc6c, Tns1, Tns2, Tns3, Tnxb, Tob1, Tob2,
Toe1, Togaram1, Togaram2, Tollip, Tom1, Tom1l1, Tom1l2, Tomm20, Tomm20l, Tomm22, Tomm34, Tomm40, Tomm40l, Tomm5, Tomm6, Tomm7, Tomm70a, Tomt, Top1, Top1mt, Top2a, Top2b, Top3a, Top3b, Top6bl,
Topbp1, Topors, Toporsl, Tor1a, Tor1aip1, Tor1aip2, Tor1b, Tor2a, Tor3a, Tor4a, Tox, Tox2, Tox3, Tox4, Tp63, Tpbg, Tpbgl, Tpbpb, Tpcn1, Tpcn2, Tpd52, Tpd52l1, Tpd52l2, Tpgs1, Tpgs2,
Tph1, Tph2, Tpi1, Tpk1, Tpm1, Tpm2, Tpm3, Tpm4, Tpmt, Tpo, Tpp1, Tpp2, Tppp, Tppp2, Tppp3, Tpr, Tpra1, Tprg1l, Tprkb, Tprn, Tpst1, Tpst2, Tpt1, Tpx2, Tra2a,
Tra2b, Trabd, Trabd2b, Trac, Tradd, Traf1, Traf2, Traf3, Traf3ip2, Traf3ip3, Traf4, Traf5, Traf6, Traf7, Trafd1, Traip, Traj11, Traj12, Traj13, Traj15, Traj17, Traj18, Traj19, Traj2, Traj20,
Traj23, Traj24, Traj25, Traj26, Traj27, Traj28, Traj29, Traj31, Traj37, Traj39, Traj40, Traj41, Traj42, Traj43, Traj44, Traj46, Traj47, Traj49, Traj5, Traj52, Traj59, Traj6, Traj7, Trak1, Trak2,
Tram1, Tram2, Trank1, Trap1, Trappc1, Trappc10, Trappc11, Trappc12, Trappc13, Trappc14, Trappc2, Trappc2b, Trappc2l, Trappc3, Trappc3l, Trappc4, Trappc5, Trappc6a, Trappc6b, Trappc8, Trappc9, Trarg1, Trat1, Trav1, Trav12-1,
Trav15d-2-dv6d-2, Trav17, Trav2, Trav3-1, Trav4-4-dv10, Trav5-1, Trav6n-6, Trav7-1, Trav7n-6, Trav8d-2, Trav9-2, Trbc1, Trbc2, Trbj1-1, Trbj1-2, Trbj1-6, Trbj1-7, Trbj2-1, Trbj2-2, Trbj2-7, Trbv1, Trbv12-1, Trbv12-2, Trbv13-1, Trbv13-2,
Trbv13-3, Trbv15, Trbv17, Trbv19, Trbv2, Trbv20, Trbv21, Trbv23, Trbv3, Trbv31, Trbv5, Trdc, Trdmt1, Trdv2-2, Treh, Trem1, Trem2, Trem3, Treml2, Treml4, Trex1, Trf, Trgc3, Trgj4, Trgv6,
Trgv7, Trh, Triap1, Trib1, Trib2, Trib3, Tril, Trim11, Trim12c, Trim13, Trim14, Trim15, Trim16, Trim17, Trim2, Trim21, Trim23, Trim24, Trim25, Trim26, Trim27, Trim28, Trim3, Trim30a, Trim30b,
Trim30d, Trim32, Trim34a, Trim34b, Trim35, Trim36, Trim37, Trim39, Trim41, Trim44, Trim45, Trim46, Trim47, Trim50, Trim54, Trim55, Trim56, Trim58, Trim59, Trim6, Trim60, Trim62, Trim63, Trim65, Trim66,
Trim67, Trim68, Trim69, Trim7, Trim71, Trim72, Trim8, Trim80, Trim9, Triml2, Trio, Triobp, Trip10, Trip11, Trip12, Trip13, Trip4, Trip6, Triqk, Trir, Trit1, Trmo, Trmt1, Trmt10a, Trmt10b,
Trmt10c, Trmt11, Trmt112, Trmt13, Trmt1l, Trmt2a, Trmt2b, Trmt44, Trmt5, Trmt6, Trmt61a, Trmt9b, Trmu, Trnau1ap, Trnp1, Trnt1, Troap, Trp53, Trp53bp1, Trp53bp2, Trp53i11, Trp53i13, Trp53inp1, Trp53inp2, Trp53rka,
Trp53rkb, Trp73, Trpc1, Trpc3, Trpc4, Trpc4ap, Trpd52l3, Trpm1, Trpm2, Trpm3, Trpm4, Trpm5, Trpm6, Trpm7, Trpm8, Trps1, Trpt1, Trpv1, Trpv2, Trpv3, Trpv4, Trrap, Trub1, Trub2, Try5,
Tsacc, Tsc1, Tsc2, Tsc22d1, Tsc22d2, Tsc22d3, Tsc22d4, Tsen15, Tsen2, Tsen34, Tsen54, Tsfm, Tsg101, Tsga10, Tsga10ip, Tsga13, Tshb, Tshr, Tshz1, Tshz2, Tshz3, Tsks, Tsku, Tslp, Tsn,
Tsnax, Tsnaxip1, Tspan1, Tspan12, Tspan13, Tspan14, Tspan15, Tspan17, Tspan18, Tspan2, Tspan3, Tspan31, Tspan32, Tspan33, Tspan4, Tspan5, Tspan6, Tspan7, Tspan8, Tspan9, Tspo, Tspo2, Tspoap1, Tspyl1, Tspyl2,
Tspyl3, Tspyl4, Tspyl5, Tsr1, Tsr3, Tssc4, Tssk6, Tst, Tstd1, Tstd2, Tstd3, Tsx, Ttbk1, Ttbk2, Ttc1, Ttc12, Ttc13, Ttc14, Ttc16, Ttc17, Ttc19, Ttc21a, Ttc21b, Ttc22, Ttc23,
Ttc24, Ttc27, Ttc28, Ttc29, Ttc3, Ttc32, Ttc33, Ttc34, Ttc36, Ttc38, Ttc39a, Ttc39b, Ttc39c, Ttc39d, Ttc4, Ttc41, Ttc5, Ttc6, Ttc7, Ttc7b, Ttc8, Ttc9, Ttc9b, Ttc9c, Ttf1,
Ttf2, Tti1, Tti2, Ttk, Ttl, Ttll1, Ttll10, Ttll11, Ttll12, Ttll13, Ttll3, Ttll4, Ttll5, Ttll6, Ttll7, Ttll9, Ttn, Ttpa, Ttpal, Ttyh1, Ttyh2, Ttyh3, Tuba1a, Tuba1b, Tuba1c,
Tuba3a, Tuba4a, Tuba8, Tubal3, Tubb1, Tubb2a, Tubb2b, Tubb4a, Tubb4b, Tubb5, Tubb6, Tubd1, Tube1, Tubg1, Tubg2, Tubgcp2, Tubgcp3, Tubgcp4, Tubgcp5, Tubgcp6, Tufm, Tuft1, Tulp1, Tulp2, Tulp3,
Tulp4, Tusc1, Tusc2, Tusc3, Tut1, Tut4, Tut7, Tvp23a, Tvp23b, Twf1, Twf2, Twist1, Twist2, Twnk, Twsg1, Txk, Txlna, Txlng, Txn1, Txn2, Txndc11, Txndc12, Txndc15, Txndc16, Txndc17,
Txndc2, Txndc5, Txndc9, Txnip, Txnl1, Txnl4a, Txnl4b, Txnrd1, Txnrd2, Txnrd3, Tyms, Tyro3, Tyrobp, Tysnd1, Tyw1, Tyw2, Tyw3, Tyw5, Tzmp1, U2af1, U2af1l4, U2af2, U2surp, U90926, Uaca,
Uap1, Uap1l1, Uba1, Uba2, Uba3, Uba5, Uba52, Uba6, Uba7, Ubac1, Ubac2, Ubald1, Ubald2, Ubap1, Ubap1l, Ubap2, Ubap2l, Ubash3a, Ubash3b, Ubb, Ubc, Ube2a, Ube2b, Ube2c, Ube2d1,
Ube2d2a, Ube2d3, Ube2e1, Ube2e2, Ube2e3, Ube2f, Ube2fb, Ube2g1, Ube2g2, Ube2h, Ube2i, Ube2j1, Ube2j2, Ube2k, Ube2l3, Ube2l6, Ube2m, Ube2n, Ube2o, Ube2q1, Ube2q2, Ube2ql1, Ube2r2, Ube2s, Ube2t,
Ube2v1, Ube2v2, Ube2w, Ube2z, Ube3a, Ube3b, Ube3c, Ube3d, Ube4a, Ube4b, Ubfd1, Ubiad1, Ubl3, Ubl4a, Ubl4b, Ubl5, Ubl7, Ublcp1, Ubn1, Ubn2, Ubox5, Ubp1, Ubqln1, Ubqln2, Ubqln4,
Ubr1, Ubr2, Ubr3, Ubr4, Ubr5, Ubr7, Ubtd1, Ubtd2, Ubxn1, Ubxn10, Ubxn11, Ubxn2a, Ubxn2b, Ubxn4, Ubxn6, Ubxn7, Ubxn8, Uchl1, Uchl3, Uchl4, Uchl5, Uck1, Uck2, Uckl1, Ucn,
Ucp2, Ucp3, Uevld, Ufd1, Ufl1, Ufm1, Ufsp1, Ufsp2, Ugcg, Ugdh, Uggt1, Uggt2, Ugp2, Ugt1a1, Ugt1a2, Ugt1a6a, Ugt1a6b, Ugt2a3, Ugt2b34, Ugt2b5, Ugt3a1, Ugt3a2, Ugt8a, Uhmk1, Uhrf1,
Uhrf2, Uimc1, Ulbp1, Ulk1, Ulk2, Ulk3, Ulk4, Umad1, Umod, Umodl1, Umps, Unc119, Unc119b, Unc13a, Unc13b, Unc13d, Unc45a, Unc45b, Unc50, Unc5a, Unc5b, Unc5c, Unc5cl, Unc5d, Unc79,
Unc80, Unc93a, Unc93a2, Unc93b1, Uncx, Ung, Unk, Unkl, Uox, Upb1, Upf1, Upf2, Upf3a, Upf3b, Upk1a, Upk2, Upk3bl, Upp1, Upp2, Uprt, Uqcc1, Uqcc2, Uqcc3, Uqcc4, Uqcc5,
Uqcc6, Uqcr10, Uqcr11, Uqcrb, Uqcrc1, Uqcrc2, Uqcrfs1, Uqcrh, Uqcrq, Urah, Urb1, Urb2, Urgcp, Uri1, Urm1, Uroc1, Urod, Uros, Usb1, Use1, Usf1, Usf2, Usf3, Ush1c, Ush1g,
Ush2a, Ushbp1, Uso1, Usp1, Usp10, Usp11, Usp12, Usp14, Usp15, Usp16, Usp17lb, Usp18, Usp19, Usp2, Usp20, Usp21, Usp22, Usp24, Usp25, Usp27x, Usp28, Usp29, Usp3, Usp30, Usp31,
Usp32, Usp33, Usp34, Usp35, Usp36, Usp37, Usp38, Usp39, Usp4, Usp40, Usp42, Usp43, Usp44, Usp45, Usp46, Usp47, Usp48, Usp49, Usp5, Usp53, Usp54, Usp6nl, Usp8, Usp9x, Uspl1,
Ust, Utf1, Utp11, Utp14a, Utp14b, Utp15, Utp18, Utp20, Utp23, Utp25, Utp3, Utp4, Utp6, Uts2r, Uvrag, Uvssa, Uxs1, Uxt, Vac14, Vamp1, Vamp2, Vamp3, Vamp4, Vamp5, Vamp8,
Vamp9, Vangl1, Vangl2, Vapa, Vapb, Vars1, Vars2, Vash1, Vash2, Vasn, Vasp, Vat1, Vat1l, Vav1, Vav2, Vav3, Vax1, Vax2, Vbp1, Vcam1, Vcan, Vcf1, Vcf2, Vcl, Vcp,
Vcpip1, Vcpkmt, Vdac1, Vdac2, Vdac3, Vdr, Vegfa, Vegfb, Vegfc, Veph1, Vezf1, Vezt, Vgf, Vgll4, Vhl, Vil1, Vill, Vim, Vip, Vipas39, Vipr1, Vipr2, Virma, Vkorc1, Vkorc1l1,
Vldlr, Vma12, Vma21, Vma22, Vmac, Vmn1r192, Vmn1r194, Vmn1r195, Vmn1r198, Vmn1r201, Vmn1r21, Vmn1r210, Vmn1r229, Vmn1r4, Vmn1r40, Vmn1r51, Vmn1r64, Vmn1r67, Vmn1r68, Vmn1r83, Vmn1r86, Vmn2r10, Vmn2r101, Vmn2r110, Vmn2r16,
Vmn2r23, Vmn2r56, Vmn2r67, Vmn2r8, Vmn2r80, Vmp1, Vnn3, Vopp1, Vpreb1a, Vps11, Vps13a, Vps13b, Vps13c, Vps13d, Vps16, Vps18, Vps25, Vps26a, Vps26b, Vps26c, Vps28, Vps29, Vps33a, Vps33b, Vps35,
Vps35l, Vps36, Vps37a, Vps37b, Vps37c, Vps37d, Vps39, Vps41, Vps45, Vps4a, Vps4b, Vps50, Vps51, Vps52, Vps53, Vps54, Vps72, Vps8, Vps9d1, Vrk1, Vrk2, Vrk3, Vrtn, Vsig10, Vsig10l,
Vsig2, Vsig8, Vsir, Vstm2a, Vstm2l, Vstm4, Vstm5, Vta1, Vtcn1, Vti1a, Vti1b, Vtn, Vwa1, Vwa2, Vwa3a, Vwa3b, Vwa5a, Vwa5b1, Vwa5b2, Vwa8, Vwc2, Vwc2l, Vwde, Vwf, Wac,
Wap, Wapl, Wars1, Wars2, Was, Wasf1, Wasf2, Washc1, Washc2, Washc3, Washc4, Washc5, Wasl, Wbp1, Wbp11, Wbp1l, Wbp2, Wbp4, Wdcp, Wdfy1, Wdfy2, Wdfy3, Wdfy4, Wdhd1, Wdpcp,
Wdr1, Wdr11, Wdr12, Wdr13, Wdr17, Wdr18, Wdr19, Wdr24, Wdr25, Wdr26, Wdr3, Wdr31, Wdr33, Wdr35, Wdr36, Wdr37, Wdr38, Wdr4, Wdr41, Wdr43, Wdr44, Wdr45, Wdr45b, Wdr46, Wdr47,
Wdr48, Wdr49, Wdr5, Wdr53, Wdr54, Wdr55, Wdr59, Wdr5b, Wdr6, Wdr62, Wdr7, Wdr70, Wdr73, Wdr74, Wdr75, Wdr76, Wdr77, Wdr81, Wdr82, Wdr83, Wdr83os, Wdr86, Wdr89, Wdr90, Wdr91,
Wdr93, Wdr95, Wdsub1, Wdtc1, Wee1, Wee2, Wfdc10, Wfdc11, Wfdc12, Wfdc15a, Wfdc15b, Wfdc16, Wfdc17, Wfdc18, Wfdc2, Wfdc3, Wfdc5, Wfdc6a, Wfdc9, Wfikkn1, Wfikkn2, Wfs1, Whamm, Whr1, Whrn,
Wif1, Wipf1, Wipf2, Wipf3, Wipi1, Wipi2, Wiz, Wls, Wnk1, Wnk2, Wnk4, Wnt1, Wnt10a, Wnt10b, Wnt11, Wnt16, Wnt2b, Wnt3, Wnt3a, Wnt5a, Wnt5b, Wnt7a, Wnt7b, Wnt8a, Wnt9a,
Wnt9b, Wrap53, Wrap73, Wrn, Wrnip1, Wsb1, Wsb2, Wscd1, Wscd2, Wtap, Wtip, Wwc1, Wwc2, Wwox, Wwp1, Wwp2, Wwtr1, Xab2, Xaf1, Xbp1, Xcl1, Xcr1, Xdh, Xiap, Xirp1,
Xk, Xkr4, Xkr5, Xkr6, Xkr7, Xkr8, Xkrx, Xlr4b, Xndc1, Xntrpc, Xpa, Xpc, Xpnpep1, Xpnpep2, Xpnpep3, Xpo1, Xpo4, Xpo5, Xpo6, Xpo7, Xpot, Xpr1, Xrcc1, Xrcc2, Xrcc3,
Xrcc4, Xrcc5, Xrcc6, Xrn1, Xrn2, Xrra1, Xtbd1, Xxylt1, Xylb, Xylt1, Xylt2, Yae1d1, Yaf2, Yap1, Yars1, Yars2, Ybey, Ybx1, Ybx2, Ybx3, Ydjc, Yeats2, Yeats4, Yes1, Yif1a,
Yif1b, Yipf1, Yipf2, Yipf3, Yipf4, Yipf5, Yipf6, Yipf7, Yjefn3, Yju2, Yju2b, Ykt6, Ylpm1, Yme1l1, Yod1, Ypel1, Ypel2, Ypel3, Ypel4, Ypel5, Yrdc, Ythdc1, Ythdc2, Ythdf1, Ythdf2,
Ythdf3, Ywhab, Ywhae, Ywhag, Ywhah, Ywhaq, Ywhaz, Yy1, Yy2, Zan, Zap70, Zar1, Zbed3, Zbed4, Zbed6, Zbp1, Zbtb1, Zbtb10, Zbtb11, Zbtb12, Zbtb14, Zbtb16, Zbtb17, Zbtb18, Zbtb2,
Zbtb20, Zbtb21, Zbtb22, Zbtb24, Zbtb25, Zbtb26, Zbtb3, Zbtb32, Zbtb33, Zbtb34, Zbtb35, Zbtb37, Zbtb38, Zbtb39, Zbtb4, Zbtb40, Zbtb41, Zbtb42, Zbtb43, Zbtb44, Zbtb45, Zbtb46, Zbtb47, Zbtb48, Zbtb49,
Zbtb5, Zbtb6, Zbtb7a, Zbtb7b, Zbtb7c, Zbtb8a, Zbtb8b, Zbtb8os, Zbtb9, Zc2hc1a, Zc2hc1b, Zc2hc1c, Zc3h10, Zc3h11a, Zc3h12a, Zc3h12b, Zc3h12c, Zc3h12d, Zc3h13, Zc3h14, Zc3h15, Zc3h18, Zc3h3, Zc3h4, Zc3h6,
Zc3h7a, Zc3h8, Zc3hav1, Zc3hav1l, Zc3hc1, Zcchc10, Zcchc12, Zcchc13, Zcchc14, Zcchc17, Zcchc18, Zcchc2, Zcchc24, Zcchc3, Zcchc4, Zcchc7, Zcchc8, Zcchc9, Zcrb1, Zcwpw1, Zdbf2, Zdhhc1, Zdhhc12, Zdhhc13, Zdhhc14,
Zdhhc15, Zdhhc16, Zdhhc17, Zdhhc18, Zdhhc19, Zdhhc2, Zdhhc20, Zdhhc21, Zdhhc22, Zdhhc23, Zdhhc24, Zdhhc3, Zdhhc4, Zdhhc5, Zdhhc6, Zdhhc7, Zdhhc8, Zdhhc9, Zeb1, Zeb2, Zer1, Zfand1, Zfand2a, Zfand2b, Zfand3,
Zfand4, Zfand5, Zfand6, Zfas1, Zfat, Zfc3h1, Zfhx2, Zfhx3, Zfhx4, Zfp1, Zfp1003, Zfp1004, Zfp1006, Zfp1007, Zfp1008, Zfp101, Zfp106, Zfp109, Zfp11, Zfp110, Zfp111, Zfp112, Zfp113, Zfp114, Zfp119a,
Zfp119b, Zfp12, Zfp120, Zfp128, Zfp13, Zfp141, Zfp142, Zfp143, Zfp146, Zfp148, Zfp157, Zfp160, Zfp169, Zfp174, Zfp180, Zfp182, Zfp184, Zfp185, Zfp189, Zfp2, Zfp202, Zfp207, Zfp212, Zfp213, Zfp217,
Zfp219, Zfp229, Zfp235, Zfp236, Zfp239, Zfp24, Zfp248, Zfp251, Zfp26, Zfp260, Zfp263, Zfp266, Zfp267, Zfp268, Zfp27, Zfp273, Zfp275, Zfp276, Zfp277, Zfp28, Zfp280b, Zfp280c, Zfp280d, Zfp281, Zfp282,
Zfp286, Zfp287, Zfp292, Zfp296, Zfp3, Zfp30, Zfp300, Zfp316, Zfp318, Zfp319, Zfp322a, Zfp324, Zfp326, Zfp329, Zfp334, Zfp335, Zfp341, Zfp345, Zfp346, Zfp35, Zfp354a, Zfp354b, Zfp354c, Zfp358, Zfp36,
Zfp362, Zfp365, Zfp366, Zfp367, Zfp369, Zfp36l1, Zfp36l2, Zfp37, Zfp382, Zfp383, Zfp384, Zfp385a, Zfp385b, Zfp385c, Zfp386, Zfp39, Zfp395, Zfp397, Zfp398, Zfp40, Zfp407, Zfp408, Zfp41, Zfp410, Zfp414,
Zfp418, Zfp420, Zfp422, Zfp423, Zfp426, Zfp428, Zfp429, Zfp438, Zfp442, Zfp444, Zfp446, Zfp449, Zfp451, Zfp454, Zfp455, Zfp456, Zfp457, Zfp458, Zfp459, Zfp46, Zfp462, Zfp467, Zfp472, Zfp473, Zfp493,
Zfp503, Zfp507, Zfp51, Zfp511, Zfp512, Zfp512b, Zfp513, Zfp516, Zfp518a, Zfp518b, Zfp521, Zfp523, Zfp524, Zfp526, Zfp532, Zfp534, Zfp536, Zfp54, Zfp551, Zfp553, Zfp558, Zfp560, Zfp563, Zfp566, Zfp568,
Zfp57, Zfp574, Zfp575, Zfp579, Zfp58, Zfp580, Zfp583, Zfp59, Zfp592, Zfp593, Zfp595, Zfp597, Zfp598, Zfp599, Zfp60, Zfp605, Zfp606, Zfp607b, Zfp608, Zfp609, Zfp61, Zfp612, Zfp617, Zfp618, Zfp619,
Zfp62, Zfp622, Zfp623, Zfp628, Zfp629, Zfp637, Zfp638, Zfp639, Zfp64, Zfp641, Zfp644, Zfp646, Zfp65, Zfp652, Zfp653, Zfp654, Zfp655, Zfp658, Zfp661, Zfp663, Zfp664, Zfp667, Zfp668, Zfp672, Zfp677,
Zfp68, Zfp683, Zfp687, Zfp688, Zfp689, Zfp69, Zfp691, Zfp692, Zfp696, Zfp697, Zfp7, Zfp703, Zfp704, Zfp706, Zfp707, Zfp708, Zfp709, Zfp710, Zfp712, Zfp715, Zfp719, Zfp729a, Zfp729b, Zfp738, Zfp74,
Zfp740, Zfp746, Zfp747, Zfp747l1, Zfp748, Zfp750, Zfp758, Zfp759, Zfp760, Zfp763, Zfp764, Zfp764l1, Zfp768, Zfp770, Zfp771, Zfp772, Zfp773, Zfp777, Zfp781a, Zfp784, Zfp786, Zfp787, Zfp788, Zfp790, Zfp791,
Zfp799, Zfp800, Zfp804b, Zfp808, Zfp809, Zfp81, Zfp810, Zfp819, Zfp82, Zfp820, Zfp821, Zfp825, Zfp827, Zfp830, Zfp839, Zfp84, Zfp846, Zfp85, Zfp850, Zfp853, Zfp865, Zfp866, Zfp867, Zfp868, Zfp87,
Zfp870, Zfp871, Zfp872, Zfp874a, Zfp874b, Zfp879, Zfp882, Zfp9, Zfp90, Zfp91, Zfp93, Zfp932, Zfp933, Zfp935, Zfp937, Zfp938, Zfp94, Zfp940, Zfp941, Zfp942, Zfp943, Zfp944, Zfp945, Zfp946, Zfp947,
Zfp948, Zfp949, Zfp950, Zfp951, Zfp952, Zfp953, Zfp954, Zfp956, Zfp957, Zfp958, Zfp959, Zfp960, Zfp961, Zfp963, Zfp971, Zfp974, Zfp975, Zfp976, Zfp981, Zfp982, Zfp983, Zfp984, Zfp985, Zfp988, Zfp989,
Zfp994, Zfp995, Zfp998, Zfpl1, Zfpm1, Zfpm2, Zfr, Zfr2, Zfx, Zfyve1, Zfyve16, Zfyve19, Zfyve21, Zfyve26, Zfyve27, Zfyve28, Zfyve9, Zglp1, Zgpat, Zgrf1, Zhx1, Zhx2, Zhx3, Zic1, Zic4,
Zik1, Zkscan1, Zkscan14, Zkscan16, Zkscan17, Zkscan2, Zkscan3, Zkscan4, Zkscan5, Zkscan6, Zkscan8, Zmat1, Zmat2, Zmat3, Zmat4, Zmat5, Zmiz1, Zmiz2, Zmpste24, Zmym1, Zmym2, Zmym3, Zmym4, Zmym5, Zmym6,
Zmynd10, Zmynd11, Zmynd12, Zmynd15, Zmynd19, Zmynd8, Znfx1, Zng1, Znhit1, Znhit2, Znhit3, Znhit6, Znrd2, Znrf1, Znrf2, Znrf3, Zp1, Zp2, Zp3, Zpbp, Zpbp2, Zpld2, Zpr1, Zranb1, Zranb2,
Zranb3, Zrsr2, Zrsr2-ps1, Zscan10, Zscan12, Zscan2, Zscan20, Zscan21, Zscan22, Zscan25, Zscan26, Zscan29, Zswim1, Zswim2, Zswim3, Zswim4, Zswim5, Zswim6, Zswim7, Zswim8, Zswim9, Zup1, Zw10, Zwilch, Zwint,
Zxdc, Zyg11a, Zyg11b, Zyx, Zzef1, Zzz3
